Organism: Homo sapiens
Source: Harmonizome dataset NURSA Protein-Protein Interactions
Set type: interacting protein
Association: protein-protein associations by co-occurrence of proteins in complexes recovered using IP-MS
Measurement: protein complex by immuno-precipitation followed by mass spectrometry

Genes (1):
- H2BC13 (H2B clustered histone 13)

Gene list: HIST1H2AH
histone cluster 1, H2ah. Histones are basic nuclear proteins that are responsible for the nucleosome structure of the chromosomal fiber in eukaryotes. Two molecules of each of the four core histones (H2A, H2B, H3, and H4) form an octamer, around which approximately 146 bp of DNA is wrapped in repeating units, called nucleosomes. The linker histone, H1, interacts with linker DNA between nucleosomes and functions in the compaction of chromatin into higher order structures. This gene is intronless and encodes a member of the histone H2A family. Transcripts from this gene lack polyA tails but instead contain a palindromic termination element. This gene is found in the histone microcluster on chromosome 6p21.33. [provided by RefSeq, Jul 2008] (NCBI Entrez Gene Database, 85235)
Link: http://www.ncbi.nlm.nih.gov/gene/85235
